GO term: opsonin binding
Species: Canis lupus familiaris
Database: Gene Ontology annotations
Description: Binding to an opsonin, such as a complement component or antibody, deposited on the surface of a bacteria, virus, immune complex, or other particulate material.
Identifier: GO:0001846
Parent terms: is a protein binding
Child terms with annotated genes: complement component C1q complex binding (5); complement component C3b binding (6); complement component C4b binding (1)
Aspect: molecular function
Evidence codes: IEA electronic annotation

Genes annotated directly (1):
- ITGAV (integrin subunit alpha V): contributes to, IEA

Further genes annotated to more specific terms (12):
A0A8I3N075, A0A8I3RSN2, C1QBP, CALR, CD93, CFH, CFHR5, CRP, MASP2, PHB1, PTX3, VSIG4
